Organism: Mus musculus
Source: Alliance of Genome Resources curated wild-type expression
Aspect: anatomical structure
Further genes annotated only to more specific terms: 7301

Genes expressed here (1):
- Zfp488 (zinc finger protein 488): (TS28, RNA in situ) PMID:16908628

Structure: cerebral hemisphere gray matter
Identifier: EMAPA:37477
Parent terms: is a brain gray matter; part of cerebral hemisphere
Child terms with annotated genes: cerebral cortex (7302)
